Dextrocardia
Homo sapiens, Enrichr library Rare Diseases AutoRIF ARCHS4 Predictions

Set type: genes associated with a disease
Resource: https://amp.pharm.mssm.edu/geneshot/

Genes (200):
CNGA4, CFAP157, SPATA18, CLIC6, AQP5, ODAD2, CHST9, SPEF2, LOC102723475, CAPN9, CFAP276, CCDC146, CETN2, AGR3, TIPE1, CFAP44, CCDC40, PRDX5, CIMIP2B, DNAH7, CFAP221, TUBB4B, HYDIN, DNAI1, CRACDL,
RSPH4A, CYP2F1, CIMIP1, RIBC1, RRAD, DNAI2, ADGB, DNAH10, CROCC, CXCL17, STOML3, DYDC2, DNAAF3, CYP4B1, SCGB3A1, RP1, DCDC2B, APOBEC4, DNALI1, CFAP91, CCDC60, ZMYND10, LRRC46, DNAH12, MUC15,
DRC7, DNAI3, LRRC71, C7orf57, CCDC190, ALOX15, AK7, DYNLRB2, DNAH2, DZIP1L, PIERCE1, DRC3, ODAD4, CAPS, CROCC2, DNAH5, CAPSL, MAP3K19, CFAP144, ODAD1, CLXN, TSPAN19, SPAG8, FRMPD2, CFAP43,
ROPN1L, CDS1, SLPI, SPAG6, CFAP73, AGBL2, DRC1, CFAP77, DNAH1, CCDC17, ECRG4, SAXO2, EPHX1, ERICH3, ADH7, SLC44A4, CFAP53, TUBA4B, CELSR1, CDHR4, AK8, SNTN, ODAD3, C11orf97, C11orf16,
ABCA13, CCDC78, PLEKHG7, TSPAN1, NWD1, LRRC23, FAM216B, NEK10, WDR38, CFAP57, CFAP70, SLC22A4, DRC9, ECT2L, DUOX1, CABCOCO1, MAPK15, DNAH11, CDHR3, CIBAR2, CFAP100, TTC21A, DTHD1, HOATZ, CACNG6,
CIMAP3, CFAP184, RP11-467J12.4, CFAP141, MS4A8, NHLRC4, SPEF1, DNAH6, TMEM231, FOXJ1, MSMB, TPPP3, DNAH3, WFDC2, CFAP46, ALDH3B1, CFAP206, ZBBX, CD164L2, GSTA2, CFAP126, RSPH1, CFAP45, TEKT1, PLEKHS1,
FANK1, GSTA1, ANKRD66, LRRC43, MUC20, VWA3B, BPIFB1, DHRS9, DNAH9, DNAAF1, WFDC6, FAM81B, FHAD1, VWA3A, SCGB1A1, SAXO4, SPAG17, ATP2C2, CR392000.1, TTC29, MARCHF10, CES1, ARMC3, LDLRAD1, CFAP52,
MORN5, KIF19, TTLL9, LRRC10B, CFAP65, CCDC187, TOGARAM2, CCDC33, IFT140, PRR29, GAS2L2, TEKT2, IFT172, AQP3, CYP2B7P, TEKT4, SRD5A2, CFAP263, UBXN10, CFAP90, TMEM190, C1orf87, BBOF1, EFHC1, DNAJA4
